# cerebral degeneration

Organism: Rattus norvegicus
Source: Rat Genome Database disease ontology annotations
Further genes annotated only to more specific terms: 406
Evidence codes: IEP expression pattern; ISO sequence orthology

A brain disease that is characterized by loss of structure or function of neurons, including death of neurons and loss of brain tissue.

Genes annotated directly (5):
- Dars2 (aspartyl-tRNA synthetase 2 (mitochondrial)): ISO from ClinVar PMID:17384640
- Il10 (interleukin 10): IEP PMID:19287312
- Npr2 (natriuretic peptide receptor 2): ISO from ClinVar
- Il10ra (interleukin 10 receptor subunit alpha): IEP PMID:19287312
- Tnfaip3 (TNF alpha induced protein 3): ISO from ClinVar PMID:25741868

Identifier: DOID:1443
Synonyms: brain degeneration
Parent terms: is a brain disease
Child terms with annotated genes: Alpers-Huttenlocher syndrome (3); leukodystrophy (117); hydrocephalus (274); neuroaxonal dystrophy (30)
